SCRT1 (scratch family transcriptional repressor 1)
Homo sapiens, ChEA3 tissue library, other lower GI

Content: genes co-expressed with the factor in samples of this tissue

Co-expressed genes (300):
RPL36AP13, RP4-562J12.1, RP11-318K12.1, RP13-580B18.2, NPM1P22, RP11-261C10.8, RP11-325E14.2, IMP3P2, HMGN2P25, RP1-95L4.3, MARK2P10, RP4-595K12.2, XRCC6P3, CCNB1IP1P1, VDAC1P7, COX5BP2, RP11-57C19.6, KRTAP4-16, RP11-66N5.2, HNRNPA1P55, ATP5F1CP1, SNRPCP11, RPL12P21, AC090945.1, RPEP3,
KRT18P43, HBM, ZNF355P, ACTP1, AMZ2P2, HBQ1, RP11-206P5.2, MMD2, PSMC1P12, RP4-539M6.19, AC002310.11, ZBED10P, CATSPERQ, PRELID1P4, RP11-71H17.1, RP11-256G5.1, TCP11X1, CBLIF, RPS20P33, TSSC2, USP41P, RP11-483K5.2, ST13P2, RP11-167N4.5, NGB,
RPSAP75, CPLX2, NPIPB11, AC004951.5, TLX2, CTC-505O3.1, STX8P1, RPL29P11, PMS2P11, SAMD7, NMUR2, SERBP1P5, HOXB13, CACNG6, E2F1, RASGEF1C, RP11-561B11.1, RP11-114M5.3, AC005488.11, CTD-3233P19.8, DCAF4L2, RP11-101E5.7, SLC18A3, HRH3, CACNA2D2,
HMX3, TMEM114, RPL7P61, DYNLT4, SERPINA4, RP11-72I18.1, CTD-2571E19.3, LACRT, AC009245.3, ZNF282, ANP32BP3, CH17-39B16.5, HES6, RPL31P2, PHOX2A, RP13-122B23.9, RP11-298I3.5, SUMO2P20, KIF1A, SOX10, FAM174B, RP11-322E11.1, NYAP1, AP000275.65, SLC25A1,
MYL6BP1, LRRC45, RP11-216M21.8, RCN1P1, OTOG, CELF3, OR7E62P, HMX2, FXNP2, SHISA7, CTD-2267D19.4, CTD-2535L24.2, CKB, ELAVL3, CDC20P1, RPL36AP53, OSTCP6, UNC93B3, MECR, FGFR4, EVPL, ATP1A3, FOXE3, RP11-386M24.4, ECRG4,
ACTL6B, PTBP1, PRPH, ADPRS, RP11-393M18.5, TTLL13, SRSF4, RP11-972K6.1, OR6V1, TCP11X2, MICAL3, KCNJ18, PKMYT1, DTX2P1, HGFAC, VSNL1, ANXA2P3, MAMDC4, PHRF1, AC117947.1, QPRT, KIAA2013, TCF3P1, BTF3P7, FGFR3,
RP11-263K19.8, RP4-620F22.3, CCNJL, ZFP36L2, NAAA, RIMS4, ADGRB1, UPF1, HLA-DQB2, FMC1-LUC7L2, RP11-48B14.1, IGSF9, CHTF18, SCGN, NHLH2, ANO7, CYSRT1, OPN4, RTN1, DCXR, UNK, OR13G1, JUN, MIDN, ARID3A,
FBF1, KHSRP, RP11-381E24.1, FMO1, OR1C1, FHIP1B, KRTAP5-7, FAM53A, RP11-428P16.3, WNK2, CRACR2B, TUBB2A, CAPNS2, ICAM5, SLC52A3, SPMAP1, FOXB2, RP11-306I1.1, CNNM4, P2RX1, HMGB3P5, FANCA, RLBP1, FURIN, RP11-159F24.2,
NOP53, RP11-430C1.2, EEF1A2, RPS26P13, ZNF652P1, MYT1, NDUFAF4P1, TTC9B, LRP5L, CACNG5, MYBPH, MCF2L, PHOX2B, ZSCAN5DP, ZNF687, CAMSAP3, EGR1, VCY, VCY1B, WIPF3, TUBB2B, CHD5, GFRA3, PIF1, PPIAP22,
RP11-187C18.3, PRSS44P, EPHA1, RP3-407E4.3, FAM156B, ATOH1, PLAAT1, AC005077.14, ARHGEF10L, MPRIP, PLAGL2, KRT8, KCNQ2, MT-ND1, CRYGEP, RP11-407N8.4, AC013444.1, RPL7L1P9, PRXL2B, LL0XNC01-16G2.1, LRRC3, CCDC24, COL27A1, NOS1, SH2B1,
FAM170A, RAVER1, RET, MMP15, TERF2, MAPT, AC156455.2, RP11-84O12.2, RABL6, TELO2, MAPK13, EPN1, AC006445.6, SNRPEP2, ILF3, PTPRF, RP4-814D15.2, TSPAN18, GSK3A, CELSR3, SREBF2, HEPACAM2, OGFOD1P1, SLC45A3, TRIM3,
H2AX, INCENP, STMN4, CD151, TAGLN3, ERBB3, TNRC18, GRIK3, LRP5, IGSF9B, RP3-422G23.4, CHST13, CTB-50L17.10, FLCN, IHH, RP5-966M1.4, RPL31P28, HIC2, KRT18P64, RP11-206L10.2, RFLNB, RP11-254G11.1, RP11-1166P10.6, BOC, DDR1
